Inh L3-5 SST OR5AH1P - Brain
Homo sapiens, Enrichr library HuBMAP ASCTplusB augmented 2022

Set type: marker genes of a cell type
Resource: https://hubmapconsortium.github.io/ccf-asct-reporter/

Genes (103):
- PCDHGC3 (protocadherin gamma subfamily C, 3)
- MC4R (melanocortin 4 receptor)
- GDAP1L1 (ganglioside induced differentiation associated protein 1 like 1)
- NSG2 (neuronal vesicle trafficking associated 2)
- CALY (calcyon neuron specific vesicular protein)
- C2orf80 (chromosome 2 open reading frame 80)
- LY6H (lymphocyte antigen 6 family member H)
- DMRTC1B (DMRT like family C1B)
- FNDC4 (fibronectin type III domain containing 4)
- PTPRG (protein tyrosine phosphatase receptor type G)
- TMEM130 (transmembrane protein 130)
- NELL1 (neural EGFL like 1)
- RFPL1 (ret finger protein like 1)
- SCN3B (sodium voltage-gated channel beta subunit 3)
- PPP1R1A (protein phosphatase 1 regulatory inhibitor subunit 1A)
- CHGA (chromogranin A)
- LRRTM1 (leucine rich repeat transmembrane neuronal 1)
- MPPED1 (metallophosphoesterase domain containing 1)
- LRRC10B (leucine rich repeat containing 10B)
- NPY (neuropeptide Y)
- STMN2 (stathmin 2)
- SERTM1 (serine rich and transmembrane domain containing 1)
- MARCHF11 (membrane associated ring-CH-type finger 11)
- VSTM2A (V-set and transmembrane domain containing 2A)
- LRP4 (LDL receptor related protein 4)
- NDST1 (N-deacetylase and N-sulfotransferase 1)
- CTNNA2 (catenin alpha 2)
- GABRA5 (gamma-aminobutyric acid type A receptor subunit alpha5)
- TAC1 (tachykinin precursor 1)
- SYT5 (synaptotagmin 5)
- LINGO1 (leucine rich repeat and Ig domain containing 1)
- TMEM196 (transmembrane protein 196)
- RIMBP2 (RIMS binding protein 2)
- KNCN (kinocilin)
- SULT4A1 (sulfotransferase family 4A member 1)
- CDC42EP4 (CDC42 effector protein 4)
- PLPP3 (phospholipid phosphatase 3)
- GPR88 (G protein-coupled receptor 88)
- CLEC2L (C-type lectin domain family 2 member L)
- CAMK2A (calcium/calmodulin dependent protein kinase II alpha)
- KCNK4 (potassium two pore domain channel subfamily K member 4)
- FAM163B (family with sequence similarity 163 member B)
- KCNJ4 (potassium inwardly rectifying channel subfamily J member 4)
- SCARA3 (scavenger receptor class A member 3)
- DACH2 (dachshund family transcription factor 2)
- PCP4L1 (Purkinje cell protein 4 like 1)
- MCHR1 (melanin concentrating hormone receptor 1)
- PSD (pleckstrin and Sec7 domain containing)
- SEMA5A (semaphorin 5A)
- LHFPL6 (LHFPL tetraspan subfamily member 6)
- SLC32A1 (solute carrier family 32 member 1)
- RUNDC3A (RUN domain containing 3A)
- CNN3 (calponin 3)
- C1orf198 (chromosome 1 open reading frame 198)
- TMEM47 (transmembrane protein 47)
- CACHD1 (cache domain containing 1)
- SASH1 (SAM and SH3 domain containing 1)
- SST (somatostatin)
- HPCA (hippocalcin)
- ANGPTL2 (angiopoietin like 2)
- ADAMTS5 (ADAM metallopeptidase with thrombospondin type 1 motif 5)
- SVOP (SV2 related protein)
- DOCK1 (dedicator of cytokinesis 1)
- SYT13 (synaptotagmin 13)
- TSC22D1 (TSC22 domain family member 1)
- ITGA7 (integrin subunit alpha 7)
- TAC3 (tachykinin precursor 3)
- PCDH8 (protocadherin 8)
- FXYD7 (FXYD domain containing ion transport regulator 7)
- CTXN3 (cortexin 3)
- GNG3 (G protein subunit gamma 3)
- LL0XNC01-16G2.1
- RTP5 (receptor transporter protein 5 (putative))
- PTPN21 (protein tyrosine phosphatase non-receptor type 21)
- TAFA1 (TAFA chemokine like family member 1)
- FAT1 (FAT atypical cadherin 1)
- PNMA5 (PNMA family member 5)
- NECAB2 (N-terminal EF-hand calcium binding protein 2)
- CAMK1G (calcium/calmodulin dependent protein kinase IG)
- VWC2L (von Willebrand factor C domain containing 2 like)
- SPARC (secreted protein acidic and cysteine rich)
- RBP4 (retinol binding protein 4)
- NGB (neuroglobin)
- PDZRN3 (PDZ domain containing ring finger 3)
- TAGLN3 (transgelin 3)
- CAMKV (CaM kinase like vesicle associated)
- PNOC (prepronociceptin)
- LRIG1 (leucine rich repeats and immunoglobulin like domains 1)
- CCKBR (cholecystokinin B receptor)
- CARTPT (CART prepropeptide)
- SLC17A6 (solute carrier family 17 member 6)
- GLI3 (GLI family zinc finger 3)
- CRH (corticotropin releasing hormone)
- LRTM2 (leucine rich repeat transmembrane protein 2)
- FBXL7 (F-box and leucine rich repeat protein 7)
- PLXNB1 (plexin B1)
- LAMP5 (lysosome associated membrane protein 5)
- FYN (FYN proto-oncogene, Src family tyrosine kinase)
- PDGFRB (platelet derived growth factor receptor beta)
- NES (nestin)
- GJA1 (gap junction protein alpha 1)
- IGFBP5 (insulin like growth factor binding protein 5)
- PTPN5 (protein tyrosine phosphatase non-receptor type 5)
